# Conduct Disorder

Organism: Homo sapiens
Source: Harmonizome dataset dbGAP Gene-Trait Associations
Set type: trait
Association: gene-trait associations curated from genetic association studies
Measurement: genetic association by data aggregation from genome-wide association and other genetic association studies

A specific developmental disorder marked by a pattern of repetitive behavior wherein the rights of others or social norms are violated. (Human Disease Ontology, DOID_12995)

Genes (16):
- C1QTNF7 (C1q and TNF related 7)
- PDE10A (phosphodiesterase 10A)
- ARHGAP22 (Rho GTPase activating protein 22)
- SELPLG (selectin P ligand)
- RBFOX1 (RNA binding fox-1 homolog 1)
- SLC6A1 (solute carrier family 6 member 1)
- TOX2 (TOX high mobility group box family member 2)
- MFHAS1 (multifunctional ROCO family signaling regulator 1)
- ERCC4 (ERCC excision repair 4, endonuclease catalytic subunit)
- PPM1K (protein phosphatase, Mg2+/Mn2+ dependent 1K)
- NOAZFP (nucleolar atypical zinc finger)
- RIT1 (Ras like without CAAX 1)
- CC2D2A (coiled-coil and C2 domain containing 2A)
- NBAS (NBAS subunit of NRZ tethering complex)
- LOC343052 (immunoglobulin superfamily DCC subclass member 3 pseudogene)
- ZBTB16 (zinc finger and BTB domain containing 16)
